# fam3a

Organism: Homo sapiens
Source: Harmonizome dataset GeneRIF Biological Term Annotations
Set type: biological term
Association: gene-biological term associations from literature-supported statements describing functions of genes
Measurement: association by literature curation

family with sequence similarity 3, member A. This gene encodes a cytokine-like protein. The expression of this gene may be regulated by peroxisome proliferator-activated receptor gamma, and the encoded protein may be involved in the regulation of glucose and lipid metabolism. Alternative splicing results in multiple transcript variants. [provided by RefSeq, Aug 2013] (NCBI Entrez Gene Database, 60343)

Genes (4):
AKT1, FAM3A, PIK3CA, PPARG
